2-dehydro-3-deoxygalactonokinase activity
Escherichia coli K-12, Gene Ontology annotations

Catalysis of the reaction: 2-dehydro-3-deoxy-D-galactonate + ATP = 6-phospho-2-dehydro-3-deoxy-D-galactonate + ADP + 2 H+.

Identifier: GO:0008671
Parent terms: is a phosphotransferase activity, alcohol group as acceptor; is a carbohydrate kinase activity
Aspect: molecular function
Evidence codes: IDA direct assay; IEA electronic annotation

Genes annotated directly (1):
- dgoK (2-dehydro-3-deoxygalactonokinase): enables, IDA PMID:324806; IEA
